Organism: Homo sapiens
Source: miEAA, GO Annotations indirect mature

microRNAs (24):
hsa-miR-147a, hsa-miR-335-3p, hsa-miR-4708-5p, hsa-miR-543, hsa-miR-3911, hsa-miR-6867-5p, hsa-miR-24-3p, hsa-miR-4710, hsa-miR-3622a-5p, hsa-miR-335-5p, hsa-miR-7855-5p, hsa-miR-6715b-5p, hsa-miR-146a-5p, hsa-miR-6088, hsa-miR-200c-3p, hsa-miR-8485, hsa-miR-143-3p, hsa-miR-644a, hsa-miR-6768-5p, hsa-miR-155-5p, hsa-miR-4770, hsa-miR-26a-5p, hsa-miR-574-5p, hsa-miR-4269

microRNA set: tetrahydrobiopterin binding (GO:0034617)
